Disease: Wernicke-Korsakoff syndrome
Species: Xenopus tropicalis
Database: Alliance of Genome Resources disease annotations
Description: A nutritional deficiency disease that is characterized by ophthalmoplegia, ataxia, change in mental status and acute onset of severe memory impairment without any dysfunction in intellectual abilities, and has material basis in thiamine deficiency.
Identifier: DOID:10915
Synonyms: alcohol-induced encephalopathy; Korsakoff's amnesic syndrome; Korsakoff's psychosis; Korsakoff's syndrome; Korsakoff Psychosis; Korsakoff syndrome
Parent terms: is a thiamine deficiency disease; is a Memory Disorders; is a Alcohol Amnestic Disorder
Evidence codes: IEA electronic annotation

Associated genes (2):
- avp (arginine vasopressin): marker via orthology, IEA based on AVP (Hsa)
- pomc (proopiomelanocortin): marker via orthology, IEA based on POMC (Hsa)
